GO term: acyl-CoA metabolic process
Species: Schizosaccharomyces pombe
Database: Gene Ontology annotations
Description: The chemical reactions and pathways involving acyl-CoA, any derivative of coenzyme A in which the sulfhydryl group is in thiolester linkage with an acyl group.
Identifier: GO:0006637
Synonyms: acyl-CoA metabolism
Parent terms: is a nucleoside phosphate metabolic process; is a sulfur compound metabolic process; is a purine-containing compound metabolic process
Child terms with annotated genes: acetyl-CoA metabolic process (19); succinyl-CoA metabolic process (2); fatty-acyl-CoA metabolic process (3); acyl-CoA biosynthetic process (14); malonyl-CoA metabolic process (1)
Aspect: biological process
Evidence codes: IC inferred by curator; ISS sequence or structural similarity

Genes annotated directly (2):
- the13 (acyl-CoA thioesterase): involved in, IC
- SPOM_SPAC3A12.08 (uncharacterized protein): involved in, ISS

Further genes annotated to more specific terms (25):
erg12 pdx1 pda1 the4 lsc2 cut6 lcf2 SPOM_SPAC10F6.17C pdb1 hcs1 leu5 erg8 ach1 acs1 SPOM_SPAC16E8.17C iah1 mvd1 pcs60 lcf1 dld1 lat1 hmg1 pkp1 acl1 acl2
